Transcription factor: Ctnnb1 (catenin beta 1)
Species: Mus musculus
Database: TransmiR v3, ChIP-seq

Level 1: binding at a predicted promoter (98):
mmu-mir-6383, mmu-mir-7669, mmu-mir-135b, mmu-mir-5620, mmu-mir-125b-2, mmu-mir-29b-1, mmu-mir-6899, mmu-mir-6346, mmu-mir-1933, mmu-mir-1931, mmu-mir-6938, mmu-mir-7012, mmu-mir-342, mmu-mir-27b, mmu-mir-701, mmu-mir-1936, mmu-mir-124-3, mmu-mir-181c, mmu-mir-19a, mmu-mir-688, mmu-mir-7005, mmu-mir-5615-1, mmu-mir-5119, mmu-mir-8120, mmu-mir-331,
mmu-mir-6927, mmu-mir-138-2, mmu-mir-6998, mmu-mir-12195, mmu-mir-29a, mmu-mir-126a, mmu-mir-8105, mmu-mir-499, mmu-mir-497b, mmu-mir-204, mmu-mir-24-1, mmu-mir-101c, mmu-mir-12192, mmu-mir-1893, mmu-mir-1955, mmu-mir-3074-1, mmu-mir-146b, mmu-mir-12196, mmu-mir-6236, mmu-mir-7655, mmu-mir-8109, mmu-mir-6347, mmu-mir-9768, mmu-mir-20a, mmu-mir-193a,
mmu-mir-615, mmu-mir-141, mmu-mir-10a, mmu-mir-1941, mmu-mir-763, mmu-mir-3080, mmu-mir-5627, mmu-mir-12193, mmu-mir-7673, mmu-mir-6367, mmu-let-7g, mmu-mir-12198, mmu-mir-12201, mmu-mir-7022, mmu-mir-124-2, mmu-mir-7027, mmu-mir-18a, mmu-mir-8112, mmu-mir-9b-2, mmu-mir-6930, mmu-mir-8091, mmu-mir-6399, mmu-mir-8107, mmu-mir-3098, mmu-mir-1894,
mmu-mir-12191, mmu-mir-23b, mmu-mir-7666, mmu-mir-350, mmu-mir-5136, mmu-mir-7681, mmu-mir-200c, mmu-mir-19b-1, mmu-mir-3092, mmu-mir-92a-1, mmu-mir-12197, mmu-mir-196b, mmu-mir-107, mmu-mir-3097, mmu-mir-3095, mmu-mir-8100, mmu-mir-6392, mmu-mir-1970c, mmu-mir-6405, mmu-mir-7658, mmu-mir-3967, mmu-mir-181d, mmu-mir-17

Level 2: binding at a promoter supported by high-throughput data (136):
- mmu-mir-6896
- mmu-mir-6402
- mmu-mir-5133
- mmu-mir-7026
- mmu-mir-8094
- mmu-mir-3061
- mmu-mir-8108
- mmu-mir-6945
- mmu-mir-3064
- mmu-mir-7030
- mmu-mir-7021
- mmu-mir-7675
- mmu-mir-6968
- mmu-mir-6996
- mmu-mir-6959
- mmu-mir-6952
- mmu-mir-8114
- mmu-mir-5618
- mmu-mir-877
- mmu-mir-207
- mmu-mir-6920
- mmu-mir-30e
- mmu-mir-425
- mmu-mir-343
- mmu-mir-30a
- mmu-mir-335
- mmu-mir-5623
- mmu-mir-8097
- mmu-mir-686
- mmu-mir-7024
- mmu-mir-6979
- mmu-mir-6913
- mmu-mir-744
- mmu-mir-302c
- mmu-mir-6975
- mmu-mir-8092
- mmu-mir-7082
- mmu-mir-6997
- mmu-mir-6898
- mmu-mir-7670
- mmu-mir-6986
- mmu-mir-3473e
- mmu-mir-295
- mmu-mir-7578
- mmu-mir-5125
- mmu-mir-6936
- mmu-mir-7074
- mmu-mir-7647
- mmu-mir-6418
- mmu-mir-7079
- mmu-mir-7061
- mmu-mir-6910
- mmu-mir-5121
- mmu-mir-7075
- mmu-mir-5122
- mmu-mir-6958
- mmu-mir-7036b
- mmu-mir-1982
- mmu-mir-7653
- mmu-mir-1902
- mmu-mir-1930
- mmu-mir-7063
- mmu-mir-7661
- mmu-mir-3066
- mmu-mir-292a
- mmu-mir-6967-1
- mmu-mir-5106
- mmu-mir-7081
- mmu-mir-1843b
- mmu-mir-302b
- mmu-mir-293
- mmu-mir-1967
- mmu-mir-7008
- mmu-mir-707
- mmu-mir-491
- mmu-mir-324
- mmu-mir-291a
- mmu-mir-1947
- mmu-mir-6999
- mmu-mir-367
- mmu-mir-7238
- mmu-mir-1291
- mmu-mir-1892
- mmu-mir-101b
- mmu-mir-7068
- mmu-mir-199a-1
- mmu-mir-1192
- mmu-mir-6937
- mmu-mir-7657
- mmu-mir-320
- mmu-mir-6951
- mmu-mir-1981
- mmu-mir-7069
- mmu-mir-692-3
- mmu-mir-290a
- mmu-mir-7029
- mmu-mir-3084-2
- mmu-mir-3076
- mmu-mir-8093
- mmu-mir-3087
- mmu-mir-7053
- mmu-mir-291b
- mmu-mir-294
- mmu-mir-6371
- mmu-mir-302d
- mmu-mir-1938
- mmu-mir-33
- mmu-mir-149
- mmu-mir-6989
- mmu-mir-7651
- mmu-mir-6901
- mmu-mir-3535
- mmu-mir-103-2
- mmu-mir-7652
- mmu-mir-7116
- mmu-mir-7654
- mmu-mir-6935
- mmu-mir-7090
- mmu-mir-7237
- mmu-mir-191
- mmu-mir-7033
- mmu-mir-7650
- mmu-mir-151
- mmu-mir-7219
- mmu-mir-7a-1
- mmu-mir-3058
- mmu-mir-5619
- mmu-mir-1957a
- mmu-mir-302a
- mmu-mir-7039
- mmu-mir-30c-2
- mmu-mir-6912
- mmu-mir-5124a
- mmu-mir-6987
- mmu-mir-30c-1
- mmu-mir-7006
